microRNA set: T cell apoptotic process
Species: Homo sapiens
Database: miEAA, miRPathDB GO Biological process mature

microRNAs (12):
hsa-miR-105-5p hsa-miR-125a-5p hsa-miR-133b hsa-miR-138-5p hsa-miR-200c-3p hsa-miR-214-3p hsa-miR-22-3p hsa-miR-34a-5p hsa-miR-494-3p hsa-miR-625-3p hsa-miR-92a-2-5p hsa-miR-99a-5p
